# PCF11

Organism: Homo sapiens
Source: miEAA, miRTarBase mature

microRNAs (15):
- hsa-let-7c-5p
- hsa-miR-15a-5p
- hsa-miR-1909-5p
- hsa-miR-33b-3p
- hsa-miR-4330
- hsa-miR-4421
- hsa-miR-490-3p
- hsa-miR-515-3p
- hsa-miR-519e-3p
- hsa-miR-548u
- hsa-miR-5699-3p
- hsa-miR-649
- hsa-miR-6831-3p
- hsa-miR-7161-5p
- hsa-miR-759
